regulation of protein ubiquitination
Homo sapiens, Harmonizome dataset GO Biological Process Annotations 2023

Any process that modulates the frequency, rate or extent of the addition of ubiquitin groups to a protein. (Gene Ontology, GO_0031396)

Link: http://amigo.geneontology.org/amigo/term/GO_0031396
Set type: biological process
Association: gene-biological process associations from curated gene annotations
Measurement: association by literature curation

Genes (114):
ADGRB1, AKT1, AMER1, ANGPT1, ARRB1, ARRB2, AXIN1, BAG2, BAG5, BCL10, BIRC2, BIRC3, BIRC7, BIRC8, BRCA1, CAMLG, CAV1, CDK5RAP3, CENPS, CENPX, CHP1, COMMD1, CRY1, CTNNB1, CUL3,
DAXX, DCUN1D1, DERL1, DNAJA1, DNAJB2, FAM107A, FANCI, FBXO33, FBXO4, FBXW7, FKBP1A, FOXF2, GNL3L, GSK3A, GSK3B, GTPBP4, HDAC3, HDAC8, HSP90AA1, HSP90AB1, HSPA1A, HSPA1B, HSPBP1, HUWE1, INAVA,
ISG15, IVNS1ABP, KDM1A, KLHL40, LAPTM5, LOC101929977, LRRK2, MALT1, MINAR1, MYCBP2, N4BP1, NDFIP1, NDFIP2, NSMCE3, NXN, OGT, PARK7, PAXIP1, PER2, PHF23, PINK1, PINX1, PRICKLE1, PRKCG, PRKN,
PRMT3, PSMD10, PTTG1IP, RCHY1, RIPK2, RPS3, SASH1, SEPTIN4, SH3RF2, SIRT7, SMAD7, SOX4, SPHK1, SPOPL, SPRTN, SPRY2, SQSTM1, STUB1, SUMO1, SVBP, TBC1D7, TGFBR1, TNFAIP3, TRAF6, TSPYL5,
U2AF2, UBB, UBE2D1, UBE2L3, UBE2N, UBE3A, UBQLN1, UBXN1, UFL1, USP4, VPS28, WASHC1, WFS1, XIAP
